Organism: Homo sapiens
Source: Enrichr library ARCHS4 Tissues
Set type: genes most highly and specifically expressed in a cell line or tissue across uniformly processed public RNA-seq samples
Resource: http://amp.pharm.mssm.edu/archs4

Genes (2315):
A1CF, A2M, A4GALT, A4GNT, AADACL4, AADAT, ABCA4, ABCC2, ABCC6P1, ABCC6P2, ABCD1, ABCG8, ABHD17AP1, ABHD17C, ACADL, ACE2, ACER2, ACKR3, ACKR5, ACMSD, ACOT12, ACOX2, ACP3, ACSM2A, ACSM2B,
ACSM3, ACSM5, ACSS3, ACVR1B, ACVRL1, ACY3, ADAM12, ADAM22, ADAMTS1, ADAMTS10, ADAMTS12, ADAMTS13, ADAMTS15, ADAMTS16, ADAMTS18, ADAMTS19, ADAMTS20, ADAMTS3, ADAMTS5, ADAMTS7, ADAMTS9, ADAMTSL1, ADCY4, ADCY5, ADCY6,
ADGRA1, ADGRA2, ADGRB2, ADGRF1, ADGRF5, ADGRG6, ADGRL2, ADGRL3, ADGRL4, ADH1C, ADH6, ADORA1, ADRA1B, ADRA1D, ADRA2B, ADRA2C, AEBP1, AFAP1L1, AFAP1L2, AFDN, AFM, AFP, AGGF1P2, AGR2, AGRN,
AGT, AGTR1, AGTR2, AGXT2, AHNAK, AHSG, AHSP, AIF1L, AJUBA, AK4, AK8, AKAP12, AKAP3, ALAS2, ALB, ALDH1A1, ALDH1A2, ALDH1L1, ALDH3B2, ALDH4A1, ALDH8A1, ALDOB, ALKAL2, ALPL, ALX1,
AMACR, AMBN, AMER1, AMIGO2, AMOT, AMOTL1, AMOTL2, ANGPT1, ANGPTL3, ANKDD1B, ANKRD31, ANKRD50, ANKRD65, ANKS1A, ANKS6, ANO1, ANO2, ANO3, ANTXR1, AOC1, AP1M2, APCDD1, APCDD1L, APLN, APLNR,
APOA1, APOB, APOC3, APOM, APP, AQP1, AQP12B, AQP2, AQP3, AQP5, AQP6, ARAP3, ARHGAP20, ARHGAP23, ARHGAP24, ARHGAP28, ARHGAP29, ARHGAP39, ARHGAP42, ARHGAP42P2, ARHGAP6, ARHGEF10L, ARHGEF15, ARHGEF16, ARHGEF17,
ARHGEF19, ARHGEF25, ARHGEF28, ARHGEF34P, ARHGEF35, ARHGEF5, ARL2-SNX15, ARMC10P1, ARMC3, ARMCX2, ARNT2, ARSDP1, ARSI, ARSJ, ARSL, ART5, ASAP2, ASB15, ASIC2, ASPDH, ASPG, ASPM, ASPN, ASPNAT, ASS1,
ASS1P10, ASXL3, ATN1, ATOH7, ATOH8, ATP12A, ATP1A1, ATP1B1, ATP4B, ATP5PBP5, ATP6V0A4, ATP6V1B1, ATP6V1G3, ATP7B, ATP8A2, ATRNL1, AVPR1A, AVPR1B, AVPR2, AXDND1, AXIN2, AZGP1, AZGP1P1, B3GALNT1, B3GALT2,
B3GLCT, B3GNT3, B4GALNT3, B4GALNT4, BAHCC1, BAMBI, BBOX1, BBS10, BBS12, BCAM, BCAR1, BCL6B, BCL9, BCO1, BCORL1, BCRP3, BDH2, BEND5, BEND7, BFSP1, BGN, BHMT, BHMT2, BICC1, BIRC7,
BIVM-ERCC5, BLNK, BLOC1S5-TXNDC5, BMF, BMP2, BMP3, BMP4, BMP7, BMPER, BNIP3P9, BOC, BOK, BRINP1, BRINP3, BSND, BTC, BTNL2, C11orf16, C1GALT1C1L, C1orf116, C1QL4, C1QTNF3, C1QTNF3-AMACR, C1QTNF5, C1QTNF7,
C2CD4C, C3orf85, C6, C7, CA10, CA12, CA2, CA4, CABLES1, CACHD1, CACNA1G, CACNA1H, CACNA1S, CACNA2D1, CACNA2D2, CACNG5, CADM4, CALB1, CALCA, CALCR, CALCRL, CALD1, CAMK1G, CAMSAP3, CAND2,
CAPN6, CAPSL, CARD10, CASKIN2, CASR, CASZ1, CATSPERT, CBLC, CBLN2, CBLN4, CBX2, CBY2, CCBE1, CCDC102A, CCDC121, CCDC160, CCDC178, CCDC187, CCDC3, CCDC33, CCDC68, CCDC74B, CCDC8, CCDC89, CCL14,
CCL15-CCL14, CCL21, CCM2L, CCN1, CCN2, CCN4, CCND1, CCNO, CCNP, CCSER1, CD24, CD248, CD276, CD34, CD93, CDC14A, CDC42BPB, CDC42BPG, CDC42EP1, CDC42EP5, CDC50B, CDH1, CDH11, CDH12, CDH16,
CDH2, CDH20, CDH24, CDH3, CDH5, CDH6, CDH9, CDHR2, CDHR5, CDK20, CDKL2, CDKN1C, CDS1, CECR2, CEL, CELSR2, CES5AP1, CETP, CFAP126, CFAP144, CFAP43, CFAP46, CFAP47, CFAP61, CFAP77,
CFAP91, CFI, CGB7, CGN, CGNL1, CHL1, CHODL, CHRD, CHRM2, CHRM3, CHRNA1, CHRNA4, CHRNA9, CHRND, CHST1, CHST2, CHST3, CHSY3, CIB2, CICP11, CILP, CIMAP3, CIMIP2B, CITED1, CLCN5,
CLCNKA, CLCNKB, CLDN1, CLDN10, CLDN11, CLDN14, CLDN16, CLDN19, CLDN2, CLDN3, CLDN4, CLDN5, CLDN6, CLDN7, CLDN8, CLDN9, CLEC14A, CLEC18A, CLEC18B, CLEC18C, CLEC3B, CLIC5, CLIP3, CLPSL1, CLRN3,
CLSTN3, CLTRN, CLUL1, CLXN, CMTM4, CMYA5, CNOT12, CNTFR, CNTN3, CNTN4, CNTN5, CNTN6, CNTNAP3P1, CNTNAP3P2, CNTNAP3P5, COBL, COBLL1, COL11A2, COL12A1, COL13A1, COL14A1, COL15A1, COL16A1, COL18A1, COL1A1,
COL1A2, COL21A1, COL22A1, COL23A1, COL25A1, COL26A1, COL2A1, COL3A1, COL4A1, COL4A2, COL4A3, COL4A4, COL4A5, COL4A6, COL5A1, COL5A2, COL6A1, COL6A2, COL6A3, COL6A4P1, COL6A4P2, COL6A6, COL7A1, COL9A1, COL9A2,
COL9A3, CORO2B, CPA1, CPA6, CPED1, CPN1, CPXM1, CPZ, CR1, CRABP1, CRABP2, CRACD, CRB2, CRB3, CRIPTOP7, CRISPLD1, CROCCP1, CROCCP5, CRTAC1, CRYBG3, CRYGN, CRYL1, CRYZ, CSH1, CSNK1A1P1,
CSPG4, CSPG4P10, CSPG4P11, CSPG4P13, CSPG4P5, CSRNP3, CST5, CTAGE11P, CTAGE4, CTAGE8, CTDSPL, CTNNA3, CTSF, CTSLP1, CTSO, CTTNBP2, CTXN1, CTXND1, CUBN, CUBNP3, CUL7, CUX2, CWH43, CX3CL1, CXCL12,
CYP1B1, CYP24A1, CYP26B1, CYP27A1, CYP2C8, CYP2W1, CYP39A1, CYP4A11, CYP4A22, CYP4X1, CYP7B1, CYS1, CYSRT1, CYTH3, CYYR1, DAAM2, DAB2, DAB2IP, DACH1, DACH2, DACT1, DACT2, DAG1, DAPL1, DCAF12L1,
DCAF12L2, DCC, DCDC2, DCHS1, DCHS2, DCLK3, DCN, DDAH1, DDC, DDN, DDR1, DDX17, DEFA1, DEFB1, DEPDC1, DEPTOR, DEUP1, DGKK, DHDH, DHH, DIDO1, DKK1, DKK2, DKKL1, DLG2,
DLL4, DLX3, DMGDH, DMRT2, DMRT3, DMRTA1, DMRTC1B, DMTN, DNAAF11, DNAAF3, DNAH5, DNAH8, DNAI1, DNAI7, DNAJC19P9, DNALI1, DNER, DNMBP, DOC2B, DOCK1, DOK4, DOK6, DPEP1, DPP4, DPP6,
DPY19L2, DPYS, DPYSL4, DRC1, DRC11, DRC4, DRD4, DRD5, DRP2, DSC1, DSCAML1, DSG2, DSP, DTX3, DTX4, DUSP15, DUSP8P1, DUSP8P2, DUSP9, DUX4L27, DYNC2H1, DYNLRB2, DYSF, DZIP1, DZIP1L,
EBF4, ECEL1, ECM2, ECSCR, EDA, EDAR, EDIL3, EDN2, EDN3, EDNRA, EDNRB, EEF1E1-BLOC1S5, EFEMP1, EFEMP2, EFHD1, EFNA1, EFNA2, EFNB1, EFNB2, EFNB3, EFS, EGFL6, EGFLAM, EGFR, EHD3,
EHF, EIF4BP7, ELF5, ELFN1, ELN, ELOCP21, ELOVL2, ELOVL3, EMCN, EMID1, EMILIN1, EMILIN3, EMX1, EMX2, ENAM, ENC1, ENO1P4, ENO4, ENPEP, ENPP3, ENPP5, ENPP7, ENTPD2, EPB41L1, EPB41L5,
EPCAM, EPHA2, EPHA4, EPHA7, EPHA8, EPHB3, EPHB4, EPHX2, EPHX3, EPN3, EPOR, EPS8L1, EPS8L2, ERBB2, ERBB3, ERBB4, ERF, ERG, ERHP1, ERICH4, ERICH5, ERLEC1P1, ERMP1, ERP27, ESAM,
ESM1, ESPNL, ESPNP, ESRP1, ESRP2, ESRRB, ESRRG, ETNK2, ETV1, ETV4, EVA1A, EVA1B, EVC, EVC2, EVPL, EVPLL, EXOC3L1, EYA1, EYA4, F10, F11, F2RL1, F7, F8, FABP1,
FAM110C, FAM149A, FAM151A, FAM162B, FAM167B, FAM169A, FAM171A1, FAM171A2, FAM187A, FAM20C, FAM218A, FAM220CP, FAM222A, FAM27D1, FAM27E3, FAM43B, FAM81A, FAM81B, FAM90A11, FARP1, FAT1, FAT2, FAT4, FBLN1, FBLN2,
FBLN5, FBN1, FBN2, FBN3, FBP1, FBXL21P, FBXL7, FBXO10, FBXO17, FCAMR, FCGBP, FCN3, FCRLB, FERMT2, FGB, FGD1, FGD5, FGF1, FGF10, FGF17, FGF19, FGF9, FGFR2, FGFR3, FGFR4,
FGFRL1, FGL2, FHIP1A, FHOD3, FIBIN, FIGN, FIGNL2, FKBP10, FLG, FLNC, FLRT1, FLRT2, FLRT3, FLT1, FLT4, FMN1, FMNL2, FMO1, FMOD, FN1, FNBP1L, FNDC1, FNDC5, FOLH1, FOLH1B,
FOLR1, FOXC1, FOXC2, FOXD1, FOXD2, FOXE3, FOXI1, FOXI2, FOXJ1, FOXL1, FOXN1, FOXN4, FOXO3B, FOXO6, FOXQ1, FOXS1, FRAS1, FREM1, FREM2, FRMD1, FRMD3, FRMD7, FRZB, FST, FSTL1,
FTCD, FUT6, FXYD2, FXYD6-FXYD2, FZD1, FZD10, FZD2, FZD4, FZD6, FZD7, FZD8, GABRA2, GABRQ, GABRR1, GAL3ST1, GAL3ST3, GALNT14, GALNT18, GAREM1, GARIN5A, GAS1, GAS2, GAS2L1P2, GASK1A, GASK1B,
GATA2, GATA3, GATA5, GATA6, GATM, GBA3, GCGR, GCK, GDF7, GDNF, GFRA1, GFRA2, GFRA3, GFRA4, GGT1, GIPC2, GJA3, GJA4, GJA5, GJB1, GK, GLB1L2, GLDC, GLI1, GLI2,
GLI3, GLIS1, GLIS2, GLIS3, GLOD5, GLRB, GLTPD2, GLYAT, GLYATL1, GLYCTK, GMNC, GNA14, GNG11, GNG12, GNRHR2P1, GOLGA2P10, GOLGA2P7, GPC3, GPC4, GPC5, GPC6, GPD1, GPHA2, GPIHBP1, GPR143,
GPR156, GPR162, GPR173, GPR39, GPR78, GPRASP2, GPRC5B, GPRC5C, GPRC6A, GPRIN2, GPX3, GPX7, GPX8, GRAMD1C, GRB14, GRB7, GRHL2, GRHL3, GRID2, GRIK3, GRIK5, GRIN2A, GRIP1, GRM8, GSTM5,
GSTT2, GUCY1A1, GUCY1B1, GYG2, H1-0, HAAO, HAO2, HAPLN1, HAS2, HBA1, HBA2, HBE1, HBG1, HBG2, HBM, HBZ, HCN4, HECTD2, HEPACAM2, HEPH, HES4, HEY1, HEY2, HEYL, HFM1,
HGD, HGFAC, HHAT, HIC1, HIP1R, HIPK2, HKDC1, HMCN1, HMGA2, HMGCS2, HMGN2P15, HMX2, HNF1A, HNF1B, HNF4A, HNF4G, HNRNPA1, HNRNPA1P23, HNRNPA1P62, HNRNPA1P65, HNRNPA1P69, HNRNPA3P3, HNRNPUL2-BSCL2, HOGA1, HOOK1,
HOXA1, HOXA10, HOXA11, HOXA2, HOXA3, HOXA4, HOXA5, HOXA6, HOXA7, HOXA9, HOXB1, HOXB2, HOXB3, HOXB4, HOXB5, HOXB6, HOXB7, HOXB8, HOXB9, HOXC10, HOXC11, HOXC4, HOXC5, HOXC6, HOXC8,
HOXC9, HOXD1, HOXD10, HOXD11, HOXD3, HOXD4, HOXD8, HOXD9, HPGD, HPN, HRC, HS3ST6, HS6ST1, HS6ST1P1, HS6ST2, HS6ST3, HSD11B2, HSD3B2, HSD3BP5, HSPA12A, HSPA12B, HSPB6, HSPG2, HTR1E, HTR2B,
HTR2C, HTR6, HTRA1, HTRA3, HYAL2, HYDIN, HYDIN2, ID1, ID3, ID4, IFT140, IFT70A, IFT70B, IGF2, IGF2BP3, IGFALS, IGFBP2, IGFBP3, IGFBP4, IGFBP5, IGFBP7, IGSF1, IGSF3, IGSF9, IHH,
IL11RA, IL17RD, IL1RAPL1, IL1RAPL2, IL22RA1, ILDR1, ILDR2, IMPG1, INO80B-WBP1, INPPL1, INS-IGF2, INSRR, INSYN2A, IQCJ-SCHIP1, IQSEC3, IQUB, IRF6, IRS4, IRX1, IRX2, IRX3, IRX5, IRX6, ISLR, ISM1,
ISM2, ITGA1, ITGA2, ITGA3, ITGA6, ITGA8, ITGA9, ITGB3, ITGB6, ITIH3, ITM2C, JADE3, JAG1, JCAD, JPH4, JUP, KAAG1, KANK3, KANK4, KARS1P2, KAZALD1, KBTBD11, KCNA5, KCNC3, KCNE5,
KCNG3, KCNH2, KCNH3, KCNIP1, KCNIP3, KCNIP4, KCNJ1, KCNJ10, KCNJ12, KCNJ15, KCNJ16, KCNJ8, KCNK5, KCNMB2, KCNS3, KCNT2, KCTD11, KCTD12, KCTD14, KCTD15, KCTD16, KCTD8, KDF1, KDM4E, KDR,
KHK, KIAA1217, KIF12, KIF15, KIF20A, KIF24, KIF26A, KIF26B, KIF4A, KIF7, KIFC1, KIRREL1, KIRREL2, KITLG, KL, KLF12, KLF14, KLF5, KLHDC7A, KLHDC9, KLHL1, KLHL13, KLHL14, KLHL25, KLHL29,
KLHL31, KLHL4, KLK3, KLK5, KLK6, KLK8, KNDC1, KNG1, KRABD1, KREMEN2, KRT18, KRT19, KRT19P1, KRT7, KRT8P11, KRT8P13, KRT8P18, KRTAP5-8, L1CAM, LAD1, LAMA1, LAMA2, LAMA4, LAMA5, LAMB1,
LAMB2, LAMC1, LAMC3, LAMP5, LARGE2, LCA5, LCN12, LDB2, LEF1, LEFTY1, LETM1P2, LGALS2, LGI2, LGMNP1, LGR4, LGR5, LHFPL1, LHX1, LHX6, LIFR, LIMCH1, LIN7A, LINGO1, LINGO2, LMNB1,
LMX1B, LOX, LOXL1, LPA, LRATD1, LRATD2, LRCH2, LRCOL1, LRFN2, LRFN5, LRIG3, LRP2, LRP4, LRP5, LRP6, LRRC17, LRRC19, LRRC32, LRRC4B, LRRC4C, LRRC55, LRRC75B, LRRC9, LRRIQ1, LRRIQ3,
LRRK2, LRRN4, LRRTM1, LRRTM3, LSM3P3, LTBP1, LTBP4, LTO1P1, LURAP1L, LYPD1, LYPD6, LYPD6B, LYVE1, MACROH2A2, MADCAM1, MAFB, MAGED2, MAGED4, MAGEE2, MAGEL2, MAJIN, MAL, MAL2, MAML2, MAML3,
MAN1A2P1, MAOB, MAP3K1, MAPK10, MAPK15, MAPK4, MARCHF11, MARVELD1, MATCAP2, MATN2, MATN3, MBNL3, MCC, MCCD1, MCIDAS, MDFI, MDK, MECOM, MEI4, MEIS2, MEIS3P1, MEIS3P2, MEOX1, MEOX2, MERTK,
MEST, MESTP1, MET, METTL24, METTL27, MEX3A, MEX3B, MFAP2, MFAP3L, MFAP4, MFHAS1, MFSD6L, MGAM, MGAT3, MISP, MITF, MKI67, MLF2, MLN, MME, MMP11, MMP14, MMP15, MMP16, MMP2,
MMP23A, MMP23B, MMP7, MMRN2, MNMIP1, MNS1, MORC1, MORN5, MOXD1, MPRIPP1, MPZL2, MRC2, MRGPRF, MSLN, MST1, MST1L, MST1P2, MSTN, MT-TP, MT1H, MTARC2, MTMR11, MTNR1A, MTSS2, MUC1,
MUC20P1, MUC6, MXRA5, MXRA8, MYCN, MYCT1, MYH10, MYH13, MYH14, MYH8, MYL3, MYL9, MYLK, MYLKP1, MYO1B, MYO1H, MYO3A, MYO5B, MYO6, MYO7B, MYOCD, MYOM3, MYOZ1, MYRF, NAALAD2,
NACAD, NACAP8, NAPSA, NAT14, NAT2, NAT8, NAT8B, NAV2, NBPF7P, NCAM2, NCAPD2P1, NCAPGP2, NCKAP5, NDN, NDNF, NDRG1, NDUFAF4P3, NEBL, NECTIN1, NECTIN2, NEK11, NEO1, NES, NEURL1B, NEXMIF,
NFATC4, NGFR, NHERF2, NHERF4, NHLRC4, NHS, NHSL3, NID1, NID2, NINL, NKAIN2, NKAIN4, NKD1, NKD2, NLGN4X, NLRP14, NME5, NMU, NNAT, NOTCH2, NOTCH3, NOTUM, NOX3, NOX4, NPC1L1,
NPHS1, NPHS2, NPM1P47, NPNT, NPR1, NPR2, NPR3, NPY1R, NPY2R, NPY5R, NR1H4, NR2F1, NR2F2, NR2F6, NR3C2, NREP, NRG3, NRIP2, NRK, NRP1, NRTN, NRXN2, NSUN7, NTF3, NTF4,
NTM, NTN3, NTNG1, NTRK2, NUDT10, NUDT12, NUP62CL, NUS1P2, NXF2B, NXF4, NXPH2, NXPH4, NYNRIN, OBP2A, OBSCN, OBSL1, OCA2, ODAD4, ODAM, OGDHL, OGN, OIT3, OLFM3, OLFML1, OLFML2A,
OLFML3, OPCML, OPN5, OR2A13P, OR2A20P, OR2A7, OR2C1, OR51E1, OR5AK4P, OR7E102P, OR7E13P, OR7E14P, OR7E154P, OR7E28P, OR7E47P, OR7E91P, OSR1, OSR2, OSTN, OVCH2, OVOL1, OXER1, OXGR1, P2RX2, P3H2,
PABPC4L, PABPC5, PACRG, PACSIN3, PAH, PALD1, PALLD, PALM, PALM2AKAP2, PALM3, PALS1, PANK1, PAPPA2, PAQR5, PARD3, PARD3B, PARD6G, PARM1, PARVA, PAX2, PAX8, PBK, PBLD, PBX1, PBX2,
PC, PCBP4, PCDH1, PCDH12, PCDH15, PCDH17, PCDH18, PCDH20, PCDH7, PCDHB10, PCDHB12, PCDHB14, PCDHB15, PCDHB17P, PCDHB18P, PCDHB3, PCDHB5, PCDHB6, PCDHB7, PCDHB8, PCDHGA11, PCDHGA2, PCDHGA3, PCDHGA4, PCDHGA7,
PCDHGA9, PCDHGB1, PCDHGB2, PCDHGB3, PCDHGB4, PCDHGB5, PCDHGB7, PCDHGC3, PCDHGC4, PCGF2, PCK1, PCOLCE, PDE10A, PDE1A, PDE2A, PDE3A, PDE5A, PDE9A, PDGFB, PDGFC, PDGFD, PDGFRA, PDGFRB, PDK2, PDYN,
PDZK1, PDZK1IP1, PDZK1P1, PDZRN3, PDZRN4, PEAR1, PEG10, PEG3, PGGT1BP1, PGM5, PHLDB2, PHYHIPL, PI15, PIANP, PIEZO2, PIK3C2G, PITPNM3, PITX3, PKD1P1, PKDCC, PKHD1, PKLR, PKNOX2, PKP4, PLA1A,
PLA2G12B, PLA2G2F, PLA2G4F, PLA2R1, PLAC1, PLAT, PLCH1, PLCL1, PLEKHA6, PLEKHA7, PLEKHG1, PLEKHG3, PLEKHG4B, PLEKHH1, PLK2, PLOD2, PLPP1, PLPP3, PLPP4, PLPPR1, PLPPR3, PLPPR5, PLS3, PLVAP, PLXNA4,
PLXNB1, PLXNB2, PNCK, PNMA3, PNMA6A, PNMA8A, PNMA8B, PNOC, PODXL, PODXL2, POGLUT2, POSTN, POU2AF3, POU3F3, POU3F4, PPARGC1A, PPIAP22, PPL, PPM1AP1, PPM1H, PPP1R14C, PPP1R1A, PPP1R1B, PPP1R26, PPP1R3C,
PPP1R9A, PRAME, PRDM11, PRDM16, PRG3, PRICKLE1, PRICKLE2, PRIMA1, PRKAA2, PRKD1, PRKG1, PRLR, PRMT6, PRODH2, PROM2, PROS1, PROZ, PRR15L, PRR23D1, PRR35, PRR36, PRR5-ARHGAP8, PRRG1, PRRG2, PRSS12,
PRSS22, PRSS35, PRSS42P, PRSS44P, PRSS45P, PRSS46P, PRSS50, PRSS8, PRTFDC1, PRTG, PRX, PSCA, PSKH1, PSKH2, PTGER1, PTGER3, PTGIS, PTH1R, PTH2R, PTK7, PTMS, PTN, PTPN13, PTPN21, PTPN3,
PTPRB, PTPRD, PTPRF, PTPRG, PTPRK, PTPRM, PTPRO, PTPRQ, PTPRU, PURG, PVALEF, PWWP3B, PXDN, PXDNL, PYGO1, QPRT, QRFPR, RAB11FIP2, RAB11FIP3, RAB11FIP5, RAB23, RAB25, RAB38, RAB3IL1, RAG1,
RAI14, RAI2, RALYL, RAMP2, RAMP3, RANBP3L, RANP4, RAP1GAP, RAPGEF3, RAPGEF5, RARB, RASIP1, RASL11A, RASL11B, RASL12, RASSF10, RASSF7, RASSF8, RASSF9, RBBP4P5, RBBP8NL, RBFOX2, RBM47, RBMXP4, RBPMS,
RCAN2, RCBTB2, RCN1P2, RCOR2, RDH10, RELN, RERG, RERGL, RET, RFLNA, RFPL4AP6, RFPL4B, RGL1, RGL3, RGN, RGS7BP, RHAG, RHCG, RHOBTB1, RIBC2, RIDA, RIMBP2, RIPK4, RIPPLY1, RNASE1,
RNASE13, RNASE7, RNF128, RNF144A, RNF150, RNF180, RNF183, RNF224, ROBO1, ROBO2, ROBO4, ROR1, ROR2, RPL21P54, RPL23AP14, RPL7P1, RPRM, RPS10-NUDT3, RPS23P8, RPS24P17, RPS3AP15, RPS3AP53, RPSAP63, RPSAP70, RSPH1,
RSPO1, RSPO3, RSPO4, RTKN, RTL5, RTL6, RTL8B, RXFP2, S100A16, S1PR3, SACK1B, SACK1H, SALL1, SALL2, SALL3, SAMD11, SAMD14, SAMD15, SBK2, SBSPON, SCAND3, SCARA3, SCARA5, SCARF2, SCGB1C2,
SCGB1D2, SCIN, SCN7A, SCNN1A, SCNN1B, SCNN1G, SCTR, SCUBE3, SDC1, SDC2, SDK1, SELENOP, SELENOV, SEMA3B, SEMA3D, SEMA3F, SEMA3G, SEMA4G, SEMA5A, SEMA5B, SEMA6C, SEMA6D, SEPTIN10, SEPTIN8, SERPINA12,
SERPINA4, SERPINA5, SERPINA6, SERPIND1, SERPINF2, SERPINH1, SERPINH1P1, SETBP1, SFRP1, SFRP2, SGCD, SGCG, SGK2, SH2D7, SH3BP4, SHANK2, SHANK3, SHB, SHBG, SHC2, SHISA2, SHISA3, SHISA6, SHLD2P1, SHLD2P3,
SHROOM2, SHROOM3, SHROOM4, SIM1, SIM2, SIRPAP1, SIX1, SIX2, SIX5, SLC10A2, SLC12A1, SLC12A3, SLC13A1, SLC13A2, SLC13A3, SLC16A12, SLC16A14, SLC16A4, SLC16A9, SLC17A1, SLC17A2, SLC17A3, SLC17A4, SLC1A1, SLC22A11,
SLC22A12, SLC22A13, SLC22A2, SLC22A24, SLC22A3, SLC22A5, SLC22A6, SLC22A7, SLC22A8, SLC23A1, SLC23A3, SLC26A1, SLC26A10P, SLC26A7, SLC27A2, SLC28A1, SLC2A2, SLC32A1, SLC34A1, SLC34A2, SLC34A3, SLC37A4, SLC38A11, SLC38A4, SLC39A2,
SLC39A5, SLC3A1, SLC44A3, SLC44A4, SLC45A1, SLC4A9, SLC51B, SLC5A11, SLC5A12, SLC5A2, SLC5A7, SLC5A8, SLC5A9, SLC6A12, SLC6A13, SLC6A18, SLC6A19, SLC6A3, SLC6A5, SLC7A2, SLC7A8, SLC8A1, SLC9A2, SLC9A3, SLC9A3P3,
SLCO2A1, SLCO4C1, SLIT2, SLIT3, SLITRK6, SMAD6, SMAD7, SMAD9, SMARCA1, SMCO3, SMIM10L2A, SMIM10L2B, SMIM24, SMLR1, SMO, SMOC2, SMPDL3B, SMTNL2, SNAI1, SNAI2, SNCAIP, SNRPEP2, SNRPGP2, SNTB1, SNX18P9,
SNX19P2, SNX33, SNX5P1, SNX7, SOAT2, SOBP, SOD3, SORCS1, SORCS2, SORCS3, SORD2P, SOST, SOSTDC1, SOWAHA, SOWAHB, SOX17, SOX18, SP5, SP6, SPAG17, SPARC, SPATA31C2, SPEF1, SPESP1, SPHKAP,
SPIN4, SPINT1, SPNS2, SPOCK2, SPOCK3, SPON1, SPP1, SPRY1, SPRY2, SPRY4, SPSB4, SPTB, SPTBN2, SPX, SRGAP2D, SRY, SSC4D, SSPOP, ST14, ST6GALNAC3, ST8SIA2, STAB2, STAC, STARD13, STC1,
STK24P1, STK32A, STK32B, STK36, STON1, STON1-GTF2A1L, STOX1, STOX2, STRA6, SUCNR1, SUFU, SUGCT, SULF1, SULT1C2, SULT1C4, SULT1E1, SUSD2, SUSD4, SVEP1, SVOPL, SYDE1, SYNDIG1, SYNPO, SYPL2, SYT13,
SYT9, SYTL5, TACR1, TACR3, TACSTD2, TAL2, TANC1, TARDBPP2, TATDN2P3, TBC1D16, TBC1D3K, TBC1D4, TBC1D9, TBKBP1, TBL1Y, TBX18, TBX2, TBX22, TBX3, TCEA1P2, TCEA3, TCEAL5, TCF15, TCF21, TCIM,
TCN2, TCP11, TCP11X2, TDRD5, TDRP, TEAD1, TEAD2, TEAD3, TEAD4, TECTA, TEK, TEKT2, TENM1, TENM2, TENM3, TENM4, TEX15, TEX26, TFAP2A, TFAP2B, TFCP2L1, TFEC, TGFA, TGFB2, TGFBI,
TGFBR3, TH, THAP12P1, THBS4, THRB, THSD1, THSD4, THSD7A, THSD7B, TICRR, TIE1, TIGD4, TIMP3, TINAG, TJP1, TJP3, TLE1, TLE1P1, TLE2, TLE6, TLL1, TLN2, TM4SF1, TM4SF18, TM7SF2,
TMCC3, TMED10P2, TMEFF1, TMEFF2, TMEM100, TMEM117, TMEM125, TMEM132A, TMEM132C, TMEM132D, TMEM132E, TMEM139, TMEM171, TMEM176A, TMEM178A, TMEM200A, TMEM200B, TMEM204, TMEM213, TMEM215, TMEM221, TMEM238L, TMEM252, TMEM26, TMEM37,
TMEM47, TMEM52B, TMEM72, TMEM82, TMEM86A, TMEM88, TMEM98, TMPRSS2, TMT1B, TMTC1, TMTC2, TNC, TNFRSF19, TNMD, TNN, TNNI1, TNRC18P1, TNS1, TNS2, TNS3, TOM1L1, TOP2A, TOX3, TP53I11, TPBG,
TPMTP1, TPPP2, TPPP3, TRABD2B, TRAM1L1, TRHDE, TRIB2, TRIL, TRIM17, TRIM43, TRIM43B, TRIM54, TRIM6, TRIM71, TRO, TRPC4, TRPC6, TRPM3, TRPM5, TRPV4, TRPV5, TRPV6, TSNAXIP1, TSPAN1, TSPAN11,
TSPAN12, TSPAN15, TSPAN18, TSPAN2, TSPAN33, TSPAN6, TSPAN8, TSPAN9, TSPEAR, TSPYL5, TTC12, TTC23L, TTC29, TTC3P1, TTK, TUB, TUBB2B, TUBB4A, TUBB8, TUBB8B, TUBB8P7, TUBBP5, TUSC3, TVP23C-CDRT4, TXNRD3,
TYRP1, UACA, UBE2HP1, UBE2SP1, UBTD2, UBXN10, UGT1A6, UGT2A3, UGT2B7, UGT3A1, UGT3A2, UGT8, ULBP3, UNC119B, UNC5B, UNC5C, UNC5D, UNC93A, UNCX, UNGP3, UPK1A, UPK2, UPP2, URAHP, USH1C,
USH1G, USP43, USP51, UTS2R, VANGL1, VANGL2, VASN, VAV2, VAV3, VCAM1, VCAN, VEGFA, VEGFC, VEPH1, VGLL1, VIL1, VN1R108P, VN1R48P, VN1R51P, VPS37D, VSIG8, VSTM5, VTCN1, VTN, VWA1,
VWA3A, WASF3, WDR35, WDR72, WDR86, WFDC2, WFIKKN2, WLS, WNK2, WNK4, WNT11, WNT3A, WNT4, WNT5A, WNT7B, WNT8B, WSCD1, WSCD2, WT1, WWC1, WWC2, XPNPEP2, YAP1, ZBBX, ZBED3,
ZBED8, ZBTB10, ZBTB12, ZBTB26, ZBTB45P2, ZBTB46, ZBTB5, ZBTB7C, ZDHHC1, ZFY, ZFYVE9, ZKSCAN2, ZNF112, ZNF132, ZNF137P, ZNF185, ZNF204P, ZNF205, ZNF209P, ZNF214, ZNF229, ZNF300, ZNF300P1, ZNF311, ZNF334,
ZNF354C, ZNF385B, ZNF423, ZNF436, ZNF454, ZNF467, ZNF488, ZNF501, ZNF502, ZNF503, ZNF511-PRAP1, ZNF512B, ZNF521, ZNF560, ZNF572, ZNF608, ZNF618, ZNF629, ZNF648, ZNF658B, ZNF663P, ZNF664, ZNF676, ZNF697, ZNF704,
ZNF711, ZNF729, ZNF750, ZNF768, ZNF804B, ZNF816-ZNF321P, ZNF833P, ZNF849P, ZNF853, ZNRF3, ZPLD1, ZSCAN1, ZSCAN12P1, ZSCAN23, ZSWIM5

Set: RENAL CORTEX
